Gene list: cholesterol biosynthesis I
Species: Homo sapiens
Database: Harmonizome dataset HumanCyc Pathways
Link: http://humancyc.org/HUMAN/NEW-IMAGE?type=PATHWAY&object=PWY66-341
Set type: pathway
Association: protein-pathway associations from curated pathways
Measurement: association by literature curation

Genes (13):
- MSMO1 (methylsterol monooxygenase 1)
- FDFT1 (farnesyl-diphosphate farnesyltransferase 1)
- EBP (EBP cholestenol delta-isomerase)
- CYP51A1 (cytochrome P450 family 51 subfamily A member 1)
- NSDHL (NAD(P) dependent 3-beta-hydroxysteroid dehydrogenase NSDHL)
- LBR (lamin B receptor)
- LSS (lanosterol synthase)
- DHCR24 (24-dehydrocholesterol reductase)
- SC5D (sterol-C5-desaturase)
- TM7SF2 (transmembrane 7 superfamily member 2)
- DHCR7 (7-dehydrocholesterol reductase)
- SQLE (squalene epoxidase)
- HSD17B7 (hydroxysteroid 17-beta dehydrogenase 7)
